# Neurodevelopmental Disorder with Microcephaly, Impaired Language, Epilepsy, and Gait Abnormalities

Organism: Rattus norvegicus
Source: Rat Genome Database disease ontology annotations
Evidence codes: ISO sequence orthology

Genes annotated directly (1):
- Nars1 (asparaginyl-tRNA synthetase 1): ISO from OMIM; ISO from ClinVar PMID:25741868

Identifier: DOID:9008961
Synonyms: NEDMILEG; Neurodevelopmental Disorder with Microcephaly, Impaired Language, Epilepsy, and Gait Abnormalities, Autosomal Dominant
Parent terms: is a microcephaly; is a epilepsy; is a Neurodevelopmental Disorders; is a Language Development Disorders; is a Neurologic Gait Disorders
